Organism: Homo sapiens
Source: Harmonizome dataset PFOCR Pathway Figure Associations 2024
Set type: pathway
Association: protein-pathway associations extracted from figures in published literature
Measurement: association by literature curation

Genes (10):
KRT16, AIRE, IFNG, H2AX, STAT3, MTOR, EGFR, HMGN2, STAT1, IL22

Gene list: PMC11352355__F2
Cell functions of K6, K16, and K17 (Pathway Figure Optical Character Recognition, )
Study: PMC11352355
Link: https://pfocr.wikipathways.org/figures/PMC11352355__F2.html
